Transcription factor: ZNF280B (zinc finger protein 280B)
Species: Homo sapiens
Database: ChEA3, ARCHS4 co-expression library
Content: the 300 genes whose expression follows the factor's most closely across public RNA-seq samples

Co-expressed genes (300):
SMC1B, TIMM23B, MORF4L1, THAP5, TSPYL1, LSM12, TMEM33, HORMAD1, PAFAH1B2, FAM76A, NR6A1, SAR1A, BAG4, SYT14, ZNF121, CNOT9, TLK1, PCDHB1, RRP15, CARMIL1, LCLAT1, ETNK1, PROX1, ARL17B, MRPL42,
HELLS, MRPS23, DAAM1, MEIOC, DNMT3A, SRSF6, SHOX, TTC39C, RO60, LYPD4, EIF4E, AEBP2, FRMPD2B, PPP1CB, EYA3, TMTC3, MTPAP, SPATA4, SDF4, APH1A, MINK1, NUCB1, SP4, SPATA17, CPEB1,
CACUL1, SEC61A1, RAD52, DCAF13, ESCO2, UBE2W, TMEM41B, LRRC37A, BROX, ZNF688, RBM22P2, MMS22L, ZC3H8, SMC3, MARVELD2, GANAB, ATXN7L3, MIX23, MIXL1, TMEM209, PDS5B, ISY1-RAB43, GNB2, UPF1, CSNK1A1,
PDGFA, SENP5, MOGS, SLC60A2P1, PDE11A, AKT1, ZNG1E, RHOXF2B, SET, TNRC6B, WDR1, SBNO1, TOR1AIP2, INPPL1, SUZ12P1, RSRC1, UBE2B, U2AF2, TRIM59, ADNP, FLII, SZRD1, CEP43, VSIG10, NUDT19,
ZNF333, MYH9, RAB35, TBL1XR1, RAB1B, SLX4IP, PNPLA6, SALL4, SKIL, TIAL1, PIAS2, SLC30A7, BCDIN3D, PGBD4, HMGN1P14, ACADVL, VRK3, PPP1R9B, BLTP2, NOP9, KDM5C, TEX15, CHP1, GDPGP1, NFE2L1,
TRA2A, ANAPC2, PRKCSH, CHPF2, OGFR, SYCP3, RAB5C, LASP1, ELOVL6, TLN1, TMEM259, DNM2, DCUN1D4, UBE2V2, TSLIG1, EXOSC6, NUP43, CASP2, CAPN1, PTEN, GNAI2, MTHFD2P1, PALS2, SSX2B, MAPK1IP1L,
FAM234B, PPP6R1, EFNA5, PLXNB2, GRINA, SH3BP5L, MARCHF6, CSTF1, CNEP1R1, TAOK2, MGAT4B, FMR1NB, P4HB, EIF4H, NOG, SSX2, TKTL1, ANXA6, PARD6B, RPS3AP46, ERGIC1, EHBP1L1, ARHGDIA, WIPF3, FAM117B,
LIN7C, SNRNP70, SEPTIN9, SUGT1, CIC, ANP32E, AFMID, GPLD1, CT45A6, ZNF891, PTPA, BAG6, CENPB, CHMP4B, SUPT6H, HTATSF1P1, ARHGEF2, ZSWIM1, RHOXF2, LAMP1, DNAJC5, TBC1D9B, TBC1D24, GNB1, MIMS1,
ZNF557, YKT6, BARD1, FAM124A, PDZD7, SBF1, PFKL, ZNF284, RNFT2, CXADR, GLYR1, PLD5, CAPNS1, HNRNPUL2-BSCL2, GCNT4, SEC22B, ALG14, SMG5, SART1, NELFB, NACC1, WNK3, CNOT7, NEUROD2, MYO9B,
TRAF7, PBX2, PKN1, RPS6KA4, USP5, MYO3B, RBMY1F, ERF, EFR3B, TMED4, ZC3H7B, INF2, BTBD7P1, APOOL, RAPGEF1, CLPTM1, KLF13, ERCC4, HNRNPH1, ZBTB7B, INTS1, SRP9, UBTF, DPP6, MSN,
ANXA11, IGKV2D-38, PCNX3, USP19, FAM120A, PCNX2, SUN2, AFG2A, TPD52L2, ZNF215, HNRNPUL1, HDGF, BTBD2, ACVR2A, PRRC2A, BSG, ZNF286A, MIER1, TLE5, EEF2, SLITRK4, FLNA, CCNB3, AUNIP, ZNF595,
CORO1B, CDKL1, ARF3, LRP10, NDST1, TFAP4, ADAM15, EIF4G1, SLC38A10, SKP1, GPR85, CNR2, UBE2N, NAA15, RHD, CPAP, WNT3, KHNYN, STK31, SYNJ2BP, DCAF15, EAF1, PRPF19, DCUN1D3, TRAPPC2
